# ipriflavone

Organism: Homo sapiens
Source: DSigDB
Evidence: PubChem bioassay activity

Targets (24):
- CASP1 (caspase 1)
- ESR1 (estrogen receptor 1): Potency 0.4216 uM; Potency 0.5308 uM
- SENP6 (SUMO specific peptidase 6): IC50_Mean 57.2 uM
- SENP8 (SUMO peptidase family member, NEDD8 specific): IC50_Mean 94.8 uM
- STAT1 (signal transducer and activator of transcription 1): EC50 0.418 uM
- HTT (huntingtin): Potency 1.5849 uM
- NLRP1 (NLR family pyrin domain containing 1)
- NFE2L2 (NFE2 like bZIP transcription factor 2): Ratio Potency (uM) 21.9567 uM
- SMN2 (survival of motor neuron 2, centromeric): Potency 3.1623 uM
- MCL1 (MCL1 apoptosis regulator, BCL2 family member)
- NPC1 (NPC intracellular cholesterol transporter 1): Potency 0.5012 uM; Potency 0.7943 uM
- NR0B1 (nuclear receptor subfamily 0 group B member 1)
- RAB9A (RAB9A, member RAS oncogene family): Potency 0.4467 uM; Potency 0.8913 uM
- NLRP3 (NLR family pyrin domain containing 3)
- ATAD5 (ATPase family AAA domain containing 5): Potency 9.2 uM
- SENP7 (SUMO specific peptidase 7): IC50_Mean 5.35 uM
- NFKB1 (nuclear factor kappa B subunit 1)
- APP (amyloid beta precursor protein)
- RELA (RELA proto-oncogene, NF-kB subunit)
- CASP3 (caspase 3): IC50_Mean 19.7 uM
- MAPK1 (mitogen-activated protein kinase 1): Potency 17.7828 uM
- TDP1 (tyrosyl-DNA phosphodiesterase 1): Potency 18.3564 uM
- SLC12A5 (solute carrier family 12 member 5)
- AHR (aryl hydrocarbon receptor): AhR Potency (uM) 1.58465 uM; Potency 2.1132 uM; Potency 4.7308 uM; AhR Potency (uM) 11.4358 uM
